Set: congenital stationary night blindness
Species: Homo sapiens
Database: Harmonizome dataset HPO Gene-Disease Associations
Description: A night blindness that is characterized by hemeralopia with a moderate loss of visual acuity and caused by defective photoreceptor-to-bipolar cell signaling with common ERG findings of reduced or absent b-waves and generally normal a-waves. (Human Disease Ontology, DOID_0050534)
Link: http://compbio.charite.de/hpoweb/showterm?id=HP:0007642
Set type: phenotype
Association: gene-phenotype associations by mapping disease genes to disease phenotypes
Measurement: association by data aggregation

Genes (11):
GNAT1, CACNA1F, SAG, LRIT3, PDE6B, NYX, CABP4, TRPM1, GRK1, GPR179, RHO
